Organism: Homo sapiens
Source: miEAA, miRBase Seed family mature

microRNAs (1):
- hsa-miR-6868-3p

microRNA set: UCCUUCU
